# Mesenchyme Morphogenesis (GO:0072132)

Organism: Homo sapiens
Source: Enrichr library GO Biological Process 2026
Set type: genes annotated to a Gene Ontology biological process
Resource: http://www.geneontology.org/

Genes (17):
- ACVRL1 (activin A receptor like type 1)
- ADAMTS5 (ADAM metallopeptidase with thrombospondin type 1 motif 5)
- APC (APC regulator of Wnt signaling pathway)
- BMP2 (bone morphogenetic protein 2)
- BMPR1A (bone morphogenetic protein receptor type 1A)
- ENG (endoglin)
- HEY1 (hes related family bHLH transcription factor with YRPW motif 1)
- HEYL (hes related family bHLH transcription factor with YRPW motif like)
- ISL1 (ISL LIM homeobox 1)
- MDM4 (MDM4 regulator of p53)
- NOS3 (nitric oxide synthase 3)
- NOTCH1 (notch receptor 1)
- SMAD2 (SMAD family member 2)
- SOX9 (SRY-box transcription factor 9)
- TBX2 (T-box transcription factor 2)
- TBX20 (T-box transcription factor 20)
- TGFB2 (transforming growth factor beta 2)
